# decreased GDP binding

Organism: Schizosaccharomyces pombe
Source: PomBase single-locus phenotype annotations

A molecular function phenotype in which occurrence of GDP binding by a gene product (usually a protein) in a mutant is decreased. The affected gene product may be encoded by the mutated gene, or by a different gene.

Genes whose perturbation gives this phenotype (1):
- rhb1 (Rheb GTPase Rhb1): rhb1-V17G (amino_acid_mutation, Not assayed or wild type, Enzyme assay data) PMID:16262791; rhb1-K120R (amino_acid_mutation, Not assayed or wild type, Enzyme assay data) PMID:16262791; rhb1-N153T (amino_acid_mutation, Not assayed or wild type, Enzyme assay data) PMID:16262791; 1 more

Identifier: FYPO:0001671
Synonyms: reduced GDP binding
Parent terms: is a abnormal GDP binding
